# positive regulation of mitochondrial ATP synthesis coupled electron transport

Organism: Canis lupus familiaris
Source: Gene Ontology annotations
Aspect: biological process
Evidence codes: IEA electronic annotation

Any process that activates or increases the frequency, rate or extent of mitochondrial ATP synthesis coupled electron transport.

Genes annotated directly (1):
- CDK1 (cyclin dependent kinase 1): involved in, IEA

Identifier: GO:1905448
Synonyms: up regulation of mitochondrial ATP synthesis coupled electron transport; up-regulation of mitochondrial ATP synthesis coupled electron transport; upregulation of mitochondrial ATP synthesis coupled electron transport
Parent terms: is a positive regulation of metabolic process; is a regulation of mitochondrial ATP synthesis coupled electron transport
Regulates: positively regulates mitochondrial ATP synthesis coupled electron transport
